EBF3 (EBF transcription factor 3)
Homo sapiens, ChEA3 tissue library, liver

Content: genes co-expressed with the factor in samples of this tissue

Co-expressed genes (300):
TSKS, CTC-260E6.2, INMT-MINDY4, AC002985.3, AURKC, EIF1P7, PMF1-BGLAP, ARPC4-TTLL3, CATSPER3, AC008074.1, ASIP, CES1P1, DHX40P1, OR4A6P, ZFP91-CNTF, CHURC1-FNTB, LYG1, RP3-369A17.6, RP11-219H23.1, RP11-137D19.1, AC078974.2, AL645922.1, CR753845.1, RP5-1004I9.2, RP11-386D6.3,
RP11-5K16.3, ABHD17AP8, AC087651.1, OR4P4, PSMC1P13, RP11-510D21.2, RP4-657M3.2, AC087651.2, RP11-17E15.1, RP11-22K10.1, AC013442.1, BRD9P1, DEFB105B, IGHVIII-67-3, LCE3B, OR5BM1P, PGAM3P, RP11-196I18.2, RP11-338I24.1, RP11-478L17.1, RP11-758H6.1, RP4-555N2.4, AC009161.1, CTD-2351A8.1, MTND1P7,
RP11-27G13.5, RP11-313I2.6, RP11-490P13.2, RP11-657G5.2, RP11-80F22.16, SNRPFP3, SS18L2P2, ABC9-43961700F1.1, AC004866.1, AC005042.1, AC006133.3, AC006499.9, AC007322.5, AC008622.1, AC008641.1, AC009121.1, LINC03052, AC010086.5, AC010154.2, AC010518.3, AC011380.1, AC012363.1, AC015818.6, AC016734.1, AC018902.1,
AC022210.1, AC023274.4, AC026449.1, AC027124.3, AC055866.1, AC063956.1, AC063956.2, AC069157.1, AC069499.1, AC073130.2, AC091304.1, AC098784.1, AC104581.1, AC105009.1, AC107399.1, AC126407.1, AC137675.1, AF196972.10, AL049872.1, AL135842.1, AL138751.1, AL158839.1, AL162426.1, AL356135.1, AP001888.1,
BPY2DP, CDY11P, CDY12P, CDY13P, CDY14P, CDY17P, CDY23P, CDY2B, CDY3P, CDY5P, CDY8P, CDY9P, CH17-184J24.2, CH17-184J24.3, CH17-184J24.4, CH17-184J24.5, CH17-220P3.1, CH17-220P3.2, CH17-220P3.3, CH17-223I5.10, CH17-223I5.7, CHEK2P4, COTL1P2, CR759815.1, CR847794.1,
CT476828.15, CT476828.7, CT476828.8, CTD-2031P19.4, CTD-2526L21.2, CTD-3093M3.1, CTD-3216D2.4, DASS-23B5.2, DASS-397D15.5, DEFB108A, DEFB114, DLGAP5P1, DNAJC19P2, DNAJC19P3, DUX4L1, DUX4L2, DUX4L21, DUX4L3, DUX4L5, DUX4L6, FABP5P13, FAM90A22, FCF1P9, GU182339.6, GU182343.5,
GU182353.5, GU182354.3, GU182354.5, GU182355.5, GU182358.3, HCG19P, HLA-N, HSFY6P, HSFY7P, HSFY8P, IGHD1-1, IGHD1-14, IGHD1-20, IGHD1-26, IGHD1-7, IGHD1OR15-1A, IGHD1OR15-1B, IGHD2-21, IGHD2OR15-2A, IGHD2OR15-2B, IGHD3OR15-3A, IGHD3OR15-3B, IGHD4-11, IGHD4-17, IGHD4-23,
IGHD4-4, IGHD4OR15-4A, IGHD4OR15-4B, IGHD5-12, IGHD5-18, IGHD5-24, IGHD5-5, IGHD5OR15-5A, IGHD5OR15-5B, IGHD6-13, IGHD6-19, IGHD6-25, IGHD6-6, IGHD7-27, IGHV1OR16-2, IGHVII-15-1, IGHVII-62-1, IGHVII-65-1, IGHVIII-22-2, IGHVIII-5-1, IGHVIII-67-2, IGKV2D-19, IGKV2D-36, IGKV3D-34, IGLV3-31,
IGLVI-42, IGLVVII-41-1, KB-1582A10.2, KRT18P53, KRTAP9-10P, KSR1P1, LL22NC03-23C6.15, MICG, MRPS16P3, MTCO1P56, MTCO2P3, MTND1P1, MTND2P3, MTND3P3, MTND4LP19, MTND6P1, NDUFA5P7, NEK4P1, NMTRS-TGA3-1, OR11H2, OR1M4P, OR2N1P, OR2U2P, OR4A42P, OR4K13,
OR51C4P, OR8I1P, PNPLA4P1, PRAMEF29P, RAB9AP5, RBBP4P6, RBMY2KP, REXO1L10P, REXO1L6P, REXO1L9P, RP1-169P22.2, RP1-37N7.7, RP1-66C13.2, RP11-100N3.2, RP11-105L10.1, RP11-109F19.1, RP11-121C1.1, RP11-1236K1.11, RP11-1437A8.2, RP11-144A16.5, RP11-145M9.2, RP11-157B13.1, RP11-157B13.10, RP11-157B13.14, RP11-157F24.1,
RP11-163O19.11, RP11-183E24.1, RP11-185J20.2, RP11-1O2.2, RP11-21I4.4, RP11-23E10.5, RP11-241N4.2, RP11-248E9.4, RP11-289I10.3, RP11-296L20.1, RP11-31A23.1, RP11-324E6.8, RP11-32B5.4, RP11-332E19.1, RP11-344N17.13, RP11-344N17.2, RP11-359P14.3, RP11-373F14.1, RP11-37O16.8, RP11-390C19.1, RP11-395E19.5, RP11-404J24.1, RP11-421H10.2, RP11-432M8.4, RP11-435I10.6,
RP11-441G8.1, RP11-450H5.3, RP11-463J7.1, RP11-467N20.6, RP11-467N20.8, RP11-475F14.1, RP11-483E23.12, RP11-485B17.9, RP11-500K19.2, RP11-529A4.10, RP11-529J17.5, RP11-52B19.8, RP11-534P19.1, RP11-536C10.22, RP11-536P16.11, RP11-536P16.3, RP11-539D10.1, RP11-552E4.4, RP11-552J9.13, RP11-567B20.1, RP11-586K12.5, RP11-586K12.7, RP11-627K11.5, RP11-716D19.1, RP11-726G23.6
